REEP3 (Homo sapiens): relations recorded in MSigDB transcription factor motif sets

REEP3 has its expression controlled by ARNT; LEF1; MYC; TCF3; VSX1; XBP1.